Organism: Sus scrofa
Source: Gene Ontology annotations
Aspect: molecular function
Evidence codes: IBA biological aspect of ancestor; IEA electronic annotation; ISS sequence or structural similarity

Genes annotated directly (6):
- RHAG (Rh associated glycoprotein): enables, IEA; IBA
- RHCE (Rh blood group CcEe antigens): enables, IEA
- AQP1 (aquaporin 1): enables, IBA; IEA; ISS
- SLC12A2 (solute carrier family 12 member 2): enables, IEA
- RHBG (Rh family B glycoprotein): enables, IEA; ISS
- RHCG (Rh family C glycoprotein): enables, IEA; IBA; ISS

GO term: ammonium channel activity
Enables the energy-independent facilitated diffusion of ammonium through a transmembrane aqueous pore or channel.
Identifier: GO:0008519
Parent terms: is a channel activity
